Organism: Mus musculus
Source: Gene Ontology annotations
Aspect: cellular component
Evidence codes: IBA biological aspect of ancestor; IDA direct assay; IEA electronic annotation; IPI physical interaction; ISO sequence orthology; ISS sequence or structural similarity

Genes annotated directly (4):
- Prim1 (DNA primase, p49 subunit): part of, IPI PMID:10523676; IDA PMID:8026492; IBA; IEA; 1 more
- Pola2: part of, IPI PMID:10523676; IDA PMID:8026492; IDA PMID:9584195; IBA; 2 more
- Prim2 (DNA primase, p58 subunit): part of, IPI PMID:10523676; IDA PMID:8026492; IBA; IEA; 1 more
- Pola1: part of, IPI PMID:10523676; IDA PMID:8026492; IDA PMID:9584195; ISS; 3 more

GO term: alpha DNA polymerase:primase complex
A complex of four polypeptides, comprising large and small DNA polymerase alpha subunits and two primase subunits, which are capable of catalyzing the synthesis of an RNA primer on the lagging strand of replicating DNA and the subsequent synthesis of a small stretch of DNA. The smaller of the two primase subunits alone can catalyze oligoribonucleotide synthesis.
Identifier: GO:0005658
Synonyms: DNA polymerase alpha:primase complex; heterotetrameric polymerase alpha holoenzyme
Parent terms: is a DNA polymerase complex; is a nuclear DNA-directed RNA polymerase complex; part of nuclear replisome
